Organism: Homo sapiens
Source: ChEA3 tissue library, osteoblast
Content: genes co-expressed with the factor in samples of this tissue

Co-expressed genes (299):
ZIC2, SHISA2, ALX4, SLC7A2, SSC4D, MEX3B, NDUFB4P10, NKX6-1, ZIC3, GDF10, LRP4, RP4-800M22.1, CH507-42P11.1, MYO5B, ST6GAL1, SLC38A1, KBTBD8, ITM2A, SLCO2A1, BEGAIN, LRRC4C, RP11-420K14.1, RP11-51L5.7, RPS7P9, CEP57L1P1,
AC006116.14, DPY19L2P5, ST6GALNAC5, LPAR5, PCNPP4, GAP43, IL33R, BTF3L4P3, NKAIN3, RP11-726G23.2, RGS5, SPINT2, ELFN1, DKK2, SYT15, RP11-227H15.7, SPSB4, AP1S3, GLI1, SEMA3D, C22orf23, MSX2, SNX4, RP3-323B6.1, PALM2AKAP2,
VHLL, LDHC, VDAC3P1, LTC4S, SNRPGP1, CNN2P12, AMTN, MICALL1, GPC1, TUBB2A, SLC1A4, PLS3, RP3-477M7.6, RP1-90J4.3, TAFA1, RP4-673D20.3, AL445183.1, GEMIN8P4, AMMECR1, CTA-444M12.3, CCNJ, ARHGAP42, AKAP1, OR4A49P, KCNQ5,
PFN1P9, OGN, C3orf36, ABC7-42404400C24.1, RPL31P33, RWDD4, RP11-778J16.2, PKP1, ZFPM2, HMGB1P30, CNKSR2, RPL7AP28, EDAR, RP11-79D8.2, PIGW, SYNJ2, CYYR1, RP1-62D2.4, MBLAC2, ERG, PHACTR2, KNOP1P4, ZFAND6P1, TET3, KBTBD11,
DDX10, KRT75, MTND2P30, GDAP1, AC108039.1, BEND3, RPS20P32, ADAM12, RIOX2, HOMER1, ALKBH8, LMX1B, ALCAM, RPS23P10, FGF21, RP11-466F5.9, FSTL3, AC004938.5, RP5-837J1.1, GLYAT, CHRNA6, RP11-602M11.4, FGL1, XAGE2, DUSP16,
NUDT10, FCF1P2, RP5-878I13.2, RP11-618P13.1, BLTP3A, API5, PABPC1P3, JADE3, GPHN, FHAD1, INSYN1, AASDHPPT, SLC18A2, RP11-313E4.1, NKAIN1, ADCY1, MSX1, BNIP3P17, SIPA1L2, YWHAG, AC006987.5, SELENOI, DHX36, RP4-738P11.4, DDX21,
MMP16, AC011742.5, DESI2, PCDHB4, ABCE1, ZNF443, CRYAA, PPP1R8, OTUD7A, SOX1, TUBA3GP, RPL7P18, AZIN1, TRAV30, AGTPBP1, YWHABP2, CTD-2525I3.8, TJP2, KRT9, RP11-569G9.7, RP11-77P16.1, ASPN, BLMH, BMPR1B, STK39,
TFCP2, RPL15P21, RP3-406A7.1, RP1-182O16.1, URB2, ZNF30, RP11-49I11.3, FABP3, WDFY1, GALNT8, RPS12P21, AF241726.2, ARL2BPP8, KCTD10P1, MTND6P2, RP1-161N10.1, RP11-393I23.3, RP11-820I16.2, RP3-419C19.3, RP4-620F22.3, RPS29P6, VN1R69P, FGFRL1, SLC67A2, PEG3,
TNFSF9, RP1-13D10.2, TMEM268, EIF3J, STX11, TMEM74, KCNJ18, PCDHB6, PALD1, ZNF670, DNM1P32, GGTLC5P, PRDM6, DACT1, SOX11, ADSS2, SYNDIG1, RP11-335F8.2, RP13-228J13.6, PCDHB3, NCAM2, OR5F1, RP11-729L2.2, PRSS35, KIR2DS4,
ELAC1, NACAP6, NME1P1, PDIK1L, AC010894.4, DICER1, NPAS3, AC079809.2, ZKSCAN2, YY2, USP46, CHRM1, RP11-109P14.8, RBP1, PAK2, TCP11X3P, AF131216.1, RRN3, CHCHD2P3, RC3H2, PCDHB8, TGIF2-RAB5IF, OSBPL11, FAR1, RP11-760D2.12,
CENPVL3, NAA25, MAP3K7CL, ADAMTS3, ULBP1, WNT3, RP11-312A15.3, RP11-603B24.1, HNRNPA1P33, HNRNPCP7, PIK3C2B, RPL7P27, RP11-530A18.1, RP11-414C16.1, ZNF507, ZFP69, CDK6, CTAGE11P, RP11-397G17.1, MN1, TRMT61B, PLCL1, PRDM2, ZNF833P, EDA,
RP11-810O3.2, MYL12AP1, AMD1, DCAF12, PRAMEF18, RP11-894J14.5, SMIM13, MAPK1, AKT3, SRPRB, RP11-403P14.1, RPS4XP12, CHST10, GNB4, DDI2, ITLN2, KIF1B, TSEN15, NACAD, RP11-543E8.2, SOCS7, AF224669.3, MTMR9, NKRF

Transcription factor: ZIC5 (Zic family zinc finger 5)
